Organism: Arabidopsis thaliana
Source: Gene Ontology annotations
Aspect: biological process
Evidence codes: IBA biological aspect of ancestor

Genes annotated directly (1):
- HEB2 (condensin-2 complex subunit H2-like protein): involved in, IBA

GO term: mitotic sister chromatid separation
The process in which sister chromatids are physically detached from each other during mitosis.
Identifier: GO:0051306
Synonyms: mitotic sister chromatid resolution; sister chromatid separation during mitosis
Parent terms: is a chromosome separation; is a mitotic cell cycle process; part of mitotic sister chromatid segregation
